Organism: Gallus gallus
Source: miRDB v6.0
Method: targets predicted by MirTarget, scored from 50 to 100; a score above 80 is most likely real

Predicted targets, score 80 to 90 (139):
- DCUN1D1 (defective in cullin neddylation 1 domain containing 1)
- FEM1C (fem-1 homolog C)
- KDM1B (lysine demethylase 1B)
- ZNF148 (zinc finger protein 148)
- KCNJ8 (Potassium inwardly rectifying channel subfamily J member 8)
- ZBED1 (zinc finger BED-type containing 1)
- BCL6 (BCL6 transcription repressor)
- WFS1 (wolframin ER transmembrane glycoprotein)
- PLAGL2 (PLAG1 like zinc finger 2)
- SBNO2 (strawberry notch homolog 2)
- CREB5 (cAMP responsive element binding protein 5)
- WBSCR17 (Williams-Beuren syndrome chromosome region 17)
- PPP6C (protein phosphatase 6 catalytic subunit)
- INO80 (INO80 complex subunit)
- PTP4A1 (protein tyrosine phosphatase type IVA, member 1)
- DMXL1 (Dmx like 1)
- CDCA4 (cell division cycle associated 4)
- TSHZ3 (teashirt zinc finger homeobox 3)
- DDHD1 (DDHD domain containing 1)
- ZNF800 (zinc finger protein 800)
- CASP2 (caspase 2)
- SPPL2C (signal peptide peptidase like 2C)
- HCN1 (hyperpolarization activated cyclic nucleotide gated potassium channel 1)
- RTN1 (reticulon 1)
- ATE1 (arginyltransferase 1)
- SLC46A3 (solute carrier family 46 member 3)
- CCNI (cyclin I)
- ENTPD2L (ectonucleoside triphosphate diphosphohydrolase 2 like)
- UBE2W (ubiquitin conjugating enzyme E2 W (putative))
- NOS2 (nitric oxide synthase 2)
- PAX5 (paired box 5)
- TIAM1 (T-cell lymphoma invasion and metastasis 1)
- ABHD4 (abhydrolase domain containing 4)
- BTBD10 (BTB domain containing 10)
- ALDH1L2 (aldehyde dehydrogenase 1 family member L2)
- ZNF827 (zinc finger protein 827)
- OTUD6A (OTU deubiquitinase 6A)
- IGFBP7 (insulin like growth factor binding protein 7)
- TUBB2A (tubulin, beta 2A class IIa)
- LIPA (lipase A, lysosomal acid type)
- FGF9 (fibroblast growth factor 9)
- SUSD6 (sushi domain containing 6)
- ARVCF (armadillo repeat gene deleted in velocardiofacial syndrome)
- CHD9 (chromodomain helicase DNA binding protein 9)
- UNC80 (unc-80 homolog, NALCN activator)
- HIF1AN (hypoxia inducible factor 1 alpha subunit inhibitor)
- LCLAT1 (lysocardiolipin acyltransferase 1)
- SLC31A2 (solute carrier family 31 member 2)
- FRMD1 (FERM domain containing 1)
- FBXO41 (F-box protein 41)
- IQSEC1 (IQ motif and Sec7 domain 1)
- EIF4E (eukaryotic translation initiation factor 4E)
- NR4A3 (nuclear receptor subfamily 4 group A member 3)
- REST (RE1 silencing transcription factor)
- CBX7 (chromobox homolog 7)
- UBE2B (ubiquitin conjugating enzyme E2 B)
- MYD88 (MYD88 innate immune signal transduction adaptor)
- OSBPL5 (oxysterol binding protein like 5)
- ZC2HC1C (zinc finger C2HC-type containing 1C)
- RBM3 (RNA binding motif (RNP1, RRM) protein 3)
- LCOR (ligand dependent nuclear receptor corepressor)
- PIK3R2 (phosphoinositide-3-kinase regulatory subunit 2)
- TRIL (TLR4 interactor with leucine rich repeats)
- IGDCC3 (immunoglobulin superfamily DCC subclass member 3)
- CADM2 (cell adhesion molecule 2)
- GNPNAT1 (glucosamine-phosphate N-acetyltransferase 1)
- PIP4K2A (phosphatidylinositol-5-phosphate 4-kinase type 2 alpha)
- SLC9A3R2 (SLC9A3 regulator 2)
- LOC107052143 (olfactory receptor 10A7-like)
- MMACHC (methylmalonic aciduria (cobalamin deficiency) cblC type, with homocystinuria)
- BNIP2 (BCL2 interacting protein 2)
- PCDH7 (protocadherin 7)
- TRIP11 (thyroid hormone receptor interactor 11)
- CDS1 (CDP-diacylglycerol synthase 1)
- SPOP (speckle type BTB/POZ protein)
- CDADC1 (cytidine and dCMP deaminase domain containing 1)
- PHC3 (polyhomeotic homolog 3)
- LOC101749175 (transmembrane protein 211-like)
- BORCS7 (BLOC-1 related complex subunit 7)
- RFTN2 (raftlin family member 2)
- SUCO (SUN domain containing ossification factor)
- POLR3G (RNA polymerase III subunit G)
- HIPK3 (homeodomain interacting protein kinase 3)
- TOX (thymocyte selection associated high mobility group box)
- SKIDA1 (SKI/DACH domain containing 1)
- ABLIM2 (actin binding LIM protein family member 2)
- WDR1 (WD repeat domain 1)
- IRAK4 (interleukin 1 receptor associated kinase 4)
- MGLL (monoglyceride lipase)
- GFOD1 (glucose-fructose oxidoreductase domain containing 1)
- CEP85L (centrosomal protein 85 like)
- DOCK7 (dedicator of cytokinesis 7)
- ASH1L (ASH1 like histone lysine methyltransferase)
- LMO3 (LIM domain only 3)
- ACAA1 (acetyl-CoA acyltransferase 1)
- CA5A (carbonic anhydrase 5A)
- ITGB8 (integrin subunit beta 8)
- PPP1R3A (protein phosphatase 1 regulatory subunit 3A)
- CD80 (CD80 molecule)
- MKNK2 (MAPK interacting serine/threonine kinase 2)
- RWDD3 (RWD domain containing 3)
- LHX8 (LIM homeobox 8)
- CPD (carboxypeptidase D)
- BRMS1L (breast cancer metastasis-suppressor 1-like)
- LRRC66 (leucine rich repeat containing 66)
- MAGI3 (membrane associated guanylate kinase, WW and PDZ domain containing 3)
- RAB11FIP5 (RAB11 family interacting protein 5)
- MXRA5 (matrix remodeling associated 5)
- RCAN3 (RCAN family member 3)
- RICTOR (RPTOR independent companion of MTOR complex 2)
- MOSPD2 (motile sperm domain containing 2)
- DEPTOR (DEP domain containing MTOR-interacting protein)
- TBC1D2B (TBC1 domain family member 2B)
- BIRC7 (baculoviral IAP repeat containing 7)
- RUBCN (rubicon autophagy regulator)
- PPP2R2D (protein phosphatase 2 regulatory subunit Bdelta)
- HN1 (hematological and neurological expressed 1)
- SERTAD2 (SERTA domain containing 2)
- RNF216 (ring finger protein 216)
- TMEM254 (transmembrane protein 254)
- IPO7 (importin 7)
- FKBP15 (FK506 binding protein 15)
- FAM210A (family with sequence similarity 210 member A)
- MIF4GD (MIF4G domain containing)
- A1CF (APOBEC1 complementation factor)
- SNX8 (sorting nexin 8)
- PXYLP1 (2-phosphoxylose phosphatase 1)
- OLAH (oleoyl-ACP hydrolase)
- PRDM16 (PR/SET domain 16)
- DAGLA (diacylglycerol lipase alpha)
- ALDH1A3 (aldehyde dehydrogenase 1 family member A3)
- PSD3 (pleckstrin and Sec7 domain containing 3)
- JAZF1 (JAZF zinc finger 1)
- RGMB (repulsive guidance molecule family member b)
- MAP3K2 (mitogen-activated protein kinase kinase kinase 2)
- ADAMTS6 (ADAM metallopeptidase with thrombospondin type 1 motif 6)
- ACER3 (alkaline ceramidase 3)
- VSX1 (visual system homeobox 1)
- ZMYND12 (zinc finger MYND-type containing 12)

Predicted targets, score 90 to 100 (108):
- DMC1 (DNA meiotic recombinase 1)
- NR2C2 (nuclear receptor subfamily 2 group C member 2)
- NPAS3 (neuronal PAS domain protein 3)
- TFAP4 (transcription factor AP-4)
- TAF5 (TATA-box binding protein associated factor 5)
- CYP2U1 (cytochrome P450 family 2 subfamily U member 1)
- JMY (junction mediating and regulatory protein, p53 cofactor)
- HS3ST5 (heparan sulfate-glucosamine 3-sulfotransferase 5)
- RB1CC1 (RB1 inducible coiled-coil 1)
- PBX3 (PBX homeobox 3)
- UNKL (unk like zinc finger)
- DENND5B (DENN domain containing 5B)
- RELCH (RAB11 binding and LisH domain, coiled-coil and HEAT repeat containing)
- YOD1 (YOD1 deubiquitinase)
- EDNRB (endothelin receptor type B)
- LNX1 (ligand of numb-protein X 1)
- AHR1A (aryl hydrocarbon receptor 1 alpha)
- UHRF2 (ubiquitin like with PHD and ring finger domains 2)
- RPS6KA6 (ribosomal protein S6 kinase A6)
- SETBP1 (SET binding protein 1)
- GINM1 (glycoprotein integral membrane 1)
- KAT2B (lysine acetyltransferase 2B)
- TRPS1 (transcriptional repressor GATA binding 1)
- HPS5 (HPS5 biogenesis of lysosomal organelles complex 2 subunit 2)
- PDIK1L (PDLIM1 interacting kinase 1 like)
- ZCCHC24 (zinc finger CCHC-type containing 24)
- SCN2A (sodium voltage-gated channel alpha subunit 2)
- E2F7 (E2F transcription factor 7)
- MXD4 (MAX dimerization protein 4)
- PIKFYVE (phosphoinositide kinase, FYVE-type zinc finger containing)
- ASAP1 (ArfGAP with SH3 domain, ankyrin repeat and PH domain 1)
- CNOT6L (CCR4-NOT transcription complex subunit 6 like)
- SLC22A23 (solute carrier family 22 member 23)
- SYNE3 (spectrin repeat containing nuclear envelope family member)
- ZNRF3 (zinc and ring finger 3)
- DNAJC21 (DnaJ heat shock protein family (Hsp40) member C21)
- PNPLA3 (patatin like phospholipase domain containing 3)
- FZD6 (frizzled class receptor 6)
- GUCY1A3 (guanylate cyclase 1 soluble subunit alpha)
- HDX (highly divergent homeobox)
- EDNRA (endothelin receptor type A)
- STX11 (syntaxin 11)
- PRR16 (proline rich 16)
- SUCLA2 (succinate-CoA ligase ADP-forming beta subunit)
- TGFBR2 (transforming growth factor beta receptor 2)
- WDR37 (WD repeat domain 37)
- BTG1 (BTG anti-proliferation factor 1)
- ZBTB43 (zinc finger and BTB domain containing 43)
- ADAP1L (arf-GAP with dual PH domain-containing protein 1-like)
- LATS2 (large tumor suppressor kinase 2)
- KPNA2 (karyopherin subunit alpha 2)
- ARID4A (AT-rich interaction domain 4A)
- CFL2 (cofilin 2)
- TNKS2 (tankyrase 2)
- AKTIP (AKT interacting protein)
- PRSS23 (protease, serine 23)
- E2F5 (E2F transcription factor 5)
- ZNF367 (zinc finger protein 367)
- MARCHF8 (membrane associated ring-CH-type finger 8)
- FGD5 (FYVE, RhoGEF and PH domain containing 5)
- TLE4 (transducin like enhancer of split 4)
- SLAIN1 (SLAIN motif family member 1)
- HIVEP3 (HIVEP zinc finger 3)
- GPR6 (G protein-coupled receptor 6)
- TNRC18 (trinucleotide repeat containing 18)
- ABCB9 (ATP binding cassette subfamily B member 9)
- KLF3 (Kruppel-like factor 3 (basic))
- GPR161 (G protein-coupled receptor 161)
- CLOCK (clock circadian regulator)
- FRMD4A (FERM domain containing 4A)
- SH3D19 (SH3 domain containing 19)
- FZD3 (frizzled class receptor 3)
- MEF2A (myocyte enhancer factor 2A)
- MAP3K14 (mitogen-activated protein kinase kinase kinase 14)
- MIER3 (MIER family member 3)
- RAB5C (RAB5C, member RAS oncogene family)
- ABHD3 (abhydrolase domain containing 3)
- RDX (radixin)
- CDK6 (cyclin dependent kinase 6)
- VLDLR (very low density lipoprotein receptor)
- SCUBE1 (signal peptide, CUB domain and EGF like domain containing 1)
- ATOH8 (atonal bHLH transcription factor 8)
- MYCN (v-myc avian myelocytomatosis viral oncogene neuroblastoma derived homolog)
- DAB2 (DAB adaptor protein 2)
- C6orf132 (chromosome 6 open reading frame 132)
- HLF (HLF, PAR bZIP transcription factor)
- FGD4 (FYVE, RhoGEF and PH domain containing 4)
- SNRK (SNF related kinase)
- PRIMPOL (primase and DNA directed polymerase)
- KCNJ1 (potassium inwardly rectifying channel subfamily J member 1)
- CARD19 (caspase recruitment domain family member 19)
- WNT9A (Wnt family member 9A)
- ABHD2 (abhydrolase domain containing 2)
- ADGRA2 (adhesion G protein-coupled receptor A2)
- TOR2A (torsin family 2 member A)
- BNIP3L (BCL2 interacting protein 3 like)
- GPI (glucose-6-phosphate isomerase)
- ARID4B (AT-rich interaction domain 4B)
- UPF3A (UPF3A regulator of nonsense mediated mRNA decay)
- PRRG1 (proline rich and Gla domain 1)
- MXI1 (MAX interactor 1, dimerization protein)
- DENND10 (DENN domain containing 10)
- ARHGEF10 (Rho guanine nucleotide exchange factor 10)
- ACOX1 (acyl-CoA oxidase 1)
- COL4A3 (collagen type IV alpha 3 chain)
- NFIB (nuclear factor I B)
- IL1RAPL1 (interleukin 1 receptor accessory protein like 1)
- FAM168B (family with sequence similarity 168 member B)

Transcript models since retired from RefSeq, score 80 or more (121):
XM_015280834, XM_003641410, XM_015297085, XM_015284827, XM_015293464, XM_015293455, XM_015291127, XM_015289967, XM_015289408, XM_015284942, XM_015292379, XM_015292386, XM_015292358, XM_015288854, XM_004941881, XM_015299636, XM_015292359, XM_015280082, XM_015287068, XM_015277659, XM_015281322, XM_015277658, XM_004947726, XM_015296458, XM_015277235,
XM_003641409, XM_015275967, XM_015288982, XM_015277657, XM_015288379, XM_015284583, XM_015287073, XM_015276045, XM_416699, XM_015289788, XM_015291129, XM_015280233, XM_015283863, XM_015291131, XM_421376, XM_015289537, XM_015275975, XM_004935478, XM_015286243, XM_015288382, XM_015288380, XM_015291146, XM_015280079, XM_015289064, XM_004940521,
XM_015283042, XM_015291134, XM_001234035, XM_015278281, XM_015280081, XM_015281499, XM_015281412, XM_004942677, XM_015281989, XM_015289533, XM_015289409, XM_015295121, XM_015276666, XM_015282674, XM_015291136, XM_015291130, XM_015279006, XM_015296643, XM_004937734, XM_004941933, XM_015293465, XM_421333, XM_015281988, XM_015299657, XM_015301839,
XM_015291140, XM_004938794, XM_015278653, XM_015280077, XM_015291143, XM_004941932, XM_015288384, XM_015288580, XM_015299224, XM_015289410, XM_015283134, XM_015288651, XM_015291132, XM_004938382, XM_004935577, XM_015283993, XM_015285396, XM_015291135, XM_015301861, XM_015284624, XM_015291139, XM_015291186, XM_015291128, XM_004943816, XM_015275556,
XM_004943815, XM_004942680, XM_015292118, XM_015297087, XM_015276619, XM_015293213, XM_015299226, XM_015292024, XM_015283162, XM_015291145, XM_015299225, XM_015281244, XM_015289532, XM_015275474, XM_015292693, XM_015279837, XM_425704, XM_015301833, XM_015288381, XM_015283135, XM_015292433

microRNA: gga-miR-302b-3p
